# clathrin heavy chain binding (GO:0032050)

Organism: Homo sapiens
Source: miEAA, GO Annotations indirect mature

microRNAs (312):
hsa-miR-216a-5p, hsa-miR-4743-3p, hsa-let-7f-2-3p, hsa-miR-641, hsa-miR-98-5p, hsa-miR-5007-3p, hsa-miR-4728-5p, hsa-miR-539-5p, hsa-miR-6083, hsa-miR-299-5p, hsa-miR-2277-3p, hsa-miR-4503, hsa-miR-1277-5p, hsa-miR-4510, hsa-miR-548av-3p, hsa-miR-495-3p, hsa-miR-345-3p, hsa-miR-335-5p, hsa-miR-4668-3p, hsa-miR-30b-5p, hsa-miR-6125, hsa-miR-766-5p, hsa-miR-338-5p, hsa-miR-6845-5p, hsa-miR-223-5p,
hsa-miR-221-3p, hsa-miR-7154-3p, hsa-miR-6782-5p, hsa-miR-3613-3p, hsa-miR-26b-3p, hsa-miR-1237-3p, hsa-miR-6130, hsa-miR-5094, hsa-miR-4714-5p, hsa-miR-148a-3p, hsa-miR-27b-3p, hsa-miR-4708-3p, hsa-miR-7852-3p, hsa-miR-4784, hsa-miR-4691-3p, hsa-miR-301a-3p, hsa-miR-3942-3p, hsa-miR-6762-5p, hsa-miR-5088-3p, hsa-miR-17-3p, hsa-miR-6867-5p, hsa-miR-92a-3p, hsa-miR-32-5p, hsa-miR-1284, hsa-miR-330-3p,
hsa-miR-7851-3p, hsa-miR-3158-5p, hsa-miR-6771-5p, hsa-miR-1249-5p, hsa-miR-548x-5p, hsa-miR-377-3p, hsa-miR-300, hsa-miR-765, hsa-miR-4736, hsa-miR-142-3p, hsa-let-7b-3p, hsa-miR-5009-3p, hsa-miR-6869-5p, hsa-miR-7847-3p, hsa-miR-519b-3p, hsa-miR-6801-3p, hsa-miR-3202, hsa-miR-511-3p, hsa-miR-20a-5p, hsa-miR-6818-3p, hsa-miR-362-3p, hsa-miR-548g-3p, hsa-miR-520d-5p, hsa-miR-2276-3p, hsa-miR-9-5p,
hsa-miR-524-5p, hsa-miR-7704, hsa-miR-874-5p, hsa-miR-548c-3p, hsa-miR-6845-3p, hsa-miR-6884-5p, hsa-miR-4635, hsa-miR-222-3p, hsa-miR-19a-3p, hsa-miR-1184, hsa-miR-1247-3p, hsa-miR-296-5p, hsa-miR-6783-3p, hsa-miR-486-3p, hsa-miR-1253, hsa-miR-6716-5p, hsa-miR-6858-3p, hsa-miR-1-3p, hsa-miR-205-5p, hsa-miR-3155a, hsa-miR-33a-3p, hsa-miR-1321, hsa-miR-124-3p, hsa-miR-6765-3p, hsa-miR-6895-3p,
hsa-miR-6810-3p, hsa-miR-3179, hsa-miR-7106-5p, hsa-miR-199a-5p, hsa-miR-548d-3p, hsa-miR-4262, hsa-miR-4803, hsa-miR-519a-3p, hsa-miR-4639-3p, hsa-miR-520h, hsa-miR-520g-3p, hsa-miR-23b-3p, hsa-miR-1470, hsa-miR-6873-5p, hsa-miR-3681-3p, hsa-miR-1468-3p, hsa-miR-329-3p, hsa-miR-1296-3p, hsa-miR-1228-3p, hsa-miR-653-3p, hsa-miR-6888-3p, hsa-miR-4795-5p, hsa-miR-29b-2-5p, hsa-miR-4739, hsa-miR-185-5p,
hsa-miR-4644, hsa-miR-6837-3p, hsa-miR-4301, hsa-miR-4685-3p, hsa-miR-485-5p, hsa-miR-3163, hsa-miR-4717-5p, hsa-miR-128-1-5p, hsa-miR-4760-3p, hsa-miR-6797-5p, hsa-miR-4295, hsa-miR-4638-5p, hsa-miR-3666, hsa-miR-4756-5p, hsa-miR-149-3p, hsa-miR-197-5p, hsa-miR-30c-5p, hsa-miR-6133, hsa-miR-450b-5p, hsa-miR-6721-5p, hsa-miR-6839-3p, hsa-miR-1185-2-3p, hsa-miR-4666a-3p, hsa-miR-449b-3p, hsa-miR-548aj-5p,
hsa-miR-30d-5p, hsa-miR-4306, hsa-miR-4428, hsa-miR-6894-5p, hsa-miR-130b-3p, hsa-miR-744-5p, hsa-miR-1307-3p, hsa-miR-3151-5p, hsa-miR-188-5p, hsa-miR-3194-5p, hsa-miR-3665, hsa-miR-216a-3p, hsa-miR-187-5p, hsa-miR-4681, hsa-miR-4287, hsa-miR-2052, hsa-miR-26b-5p, hsa-miR-6849-3p, hsa-miR-629-5p, hsa-miR-148b-3p, hsa-miR-2392, hsa-let-7a-3p, hsa-miR-30a-5p, hsa-miR-4284, hsa-miR-181d-5p,
hsa-miR-93-5p, hsa-miR-4779, hsa-miR-3605-5p, hsa-miR-519d-3p, hsa-miR-488-3p, hsa-miR-6852-5p, hsa-miR-3150b-3p, hsa-miR-593-3p, hsa-miR-548bb-3p, hsa-miR-6073, hsa-miR-7843-3p, hsa-miR-3616-5p, hsa-miR-526b-3p, hsa-miR-6127, hsa-miR-4786-5p, hsa-miR-140-5p, hsa-miR-3132, hsa-miR-484, hsa-miR-106b-5p, hsa-miR-181b-3p, hsa-miR-98-3p, hsa-miR-6748-3p, hsa-miR-519c-3p, hsa-miR-6746-5p, hsa-miR-4786-3p,
hsa-miR-548b-3p, hsa-miR-19b-3p, hsa-miR-4769-3p, hsa-miR-152-3p, hsa-miR-128-2-5p, hsa-miR-25-3p, hsa-miR-205-3p, hsa-miR-338-3p, hsa-miR-7-1-3p, hsa-miR-155-5p, hsa-miR-802, hsa-miR-1283, hsa-miR-526b-5p, hsa-miR-1227-5p, hsa-miR-30e-5p, hsa-miR-1343-3p, hsa-miR-573, hsa-miR-106a-5p, hsa-miR-6776-5p, hsa-miR-5197-3p, hsa-miR-578, hsa-miR-181a-5p, hsa-miR-4709-5p, hsa-miR-130a-3p, hsa-miR-4667-3p,
hsa-miR-939-3p, hsa-miR-548z, hsa-miR-150-5p, hsa-miR-146a-3p, hsa-miR-6741-3p, hsa-miR-548ac, hsa-miR-3913-3p, hsa-miR-181b-5p, hsa-miR-128-3p, hsa-miR-3182, hsa-miR-6783-5p, hsa-miR-8053, hsa-miR-5196-3p, hsa-miR-324-5p, hsa-miR-764, hsa-miR-1972, hsa-miR-518a-5p, hsa-miR-4255, hsa-miR-4286, hsa-miR-6129, hsa-miR-203b-3p, hsa-miR-548f-5p, hsa-miR-17-5p, hsa-miR-4251, hsa-miR-1229-5p,
hsa-miR-212-3p, hsa-miR-548v, hsa-miR-4420, hsa-miR-6741-5p, hsa-miR-6742-3p, hsa-miR-4539, hsa-miR-3155b, hsa-miR-1273h-3p, hsa-miR-4442, hsa-miR-6890-3p, hsa-miR-3617-5p, hsa-miR-7-2-3p, hsa-miR-510-3p, hsa-miR-3133, hsa-miR-181c-5p, hsa-miR-1205, hsa-miR-214-5p, hsa-miR-34a-5p, hsa-miR-506-5p, hsa-miR-3121-3p, hsa-miR-1304-3p, hsa-miR-6511b-5p, hsa-miR-889-3p, hsa-miR-454-3p, hsa-miR-527,
hsa-miR-190a-3p, hsa-miR-1185-1-3p, hsa-let-7f-1-3p, hsa-miR-4662a-3p, hsa-miR-20b-5p, hsa-miR-363-3p, hsa-miR-6729-3p, hsa-miR-6811-5p, hsa-miR-548h-3p, hsa-miR-548aw, hsa-miR-3159, hsa-miR-3678-3p, hsa-miR-3938, hsa-miR-367-3p, hsa-miR-6883-5p, hsa-miR-6785-5p, hsa-miR-215-3p, hsa-miR-92b-3p, hsa-miR-381-3p, hsa-miR-4469, hsa-miR-6773-3p, hsa-miR-5688, hsa-miR-301b-3p, hsa-miR-7974, hsa-miR-5011-5p,
hsa-miR-410-3p, hsa-let-7b-5p, hsa-miR-548g-5p, hsa-miR-126-3p, hsa-miR-181b-2-3p, hsa-miR-331-3p, hsa-miR-27a-3p, hsa-miR-6794-3p, hsa-miR-132-3p, hsa-miR-149-5p, hsa-miR-545-3p, hsa-miR-605-5p
